# CISAPRIDE

Organism: Homo sapiens
Source: Probes & Drugs

Targets (5):
- HTR4 (5-hydroxytryptamine receptor 4): agonist
- HTR3A (5-hydroxytryptamine receptor 3A): agonist
- KCNH2 (potassium voltage-gated channel subfamily H member 2): inhibitor; biochemical pActivity 7.05
- HTR2A (5-hydroxytryptamine receptor 2A): agonist
- MAPT (microtubule associated protein tau): biochemical pActivity 4.65
